THBS4 (Homo sapiens): relations recorded in curated interaction databases

THBS4 interacts with APP (BioGRID) [PMID 21244100]; CUL3 (BioGRID) [PMID 35563538]; ITGA5 (IntAct) [PMID 32567740]; ITGB1 (IntAct) [PMID 32567740]; ITGB5 (IntAct) [PMID 32567740]; MATN2 (BioGRID) [PMID 33961781]; RNF123 (BioGRID) [PMID 29676528]; THBS3 (IntAct/BioGRID) [PMID 26186194, 28514442, 33961781].